Disease: autosomal recessive hypercholesterolemia
Species: Mus musculus
Database: Rat Genome Database disease ontology annotations
Description: A familial hypercholesterolemia that is characterized by very high levels of low-density lipoprotein (LDL) cholesterol (usually above 400 mg/dl) and increased risk of premature atherosclerotic cardiovascular disease, and has material basis in autosomal recessive homozygous mutation in the low density lipoprotein receptor adaptor protein 1 gene (LDLRAP1) on chromosome 1p36.
Identifier: DOID:0090105
Synonyms: ARH; ARH1; ARH2; autosomal recessive hypercholesterolemia 1; autosomal recessive hypercholesterolemia 2; familial autosomal recessive hypercholesterolemia
Parent terms: is a familial hypercholesterolemia
Evidence codes: IAGP association of genotype and phenotype; ISO sequence orthology

Genes annotated directly (4):
- Pcsk9 (proprotein convertase subtilisin/kexin type 9): ISO from ClinVar PMID:14727179
- Apob (apolipoprotein B): ISO from ClinVar PMID:10388479
- Ldlrap1 (low density lipoprotein receptor adaptor protein 1): IAGP from MouseDO; ISO from OMIM; ISO from ClinVar PMID:11326085
- Ldlr (low density lipoprotein receptor): ISO from ClinVar PMID:1000167; ISO from ClinVar PMID:10081189; ISO from ClinVar PMID:10090473; 4 more
